# RBL1 (RB transcriptional corepressor like 1)

Organism: Homo sapiens
Source: TransmiR v3, ChIP-seq

Level 1: binding at a predicted promoter (9):
- hsa-mir-10396a
- hsa-mir-12136
- hsa-mir-3648-2
- hsa-mir-4477a
- hsa-mir-4521
- hsa-mir-663a
- hsa-mir-760
- hsa-mir-8078
- hsa-mir-8089

Level 2: binding at a promoter supported by high-throughput data (1):
- hsa-mir-4485
